rRNA (adenine-N6-)-methyltransferase activity (GO:0008988)
Homo sapiens, miEAA, GO Annotations indirect mature

microRNAs (33):
hsa-miR-4695-5p, hsa-miR-550b-2-5p, hsa-miR-3160-3p, hsa-miR-2467-3p, hsa-miR-544b, hsa-miR-506-3p, hsa-miR-302f, hsa-miR-6086, hsa-miR-219b-3p, hsa-miR-3975, hsa-miR-6499-3p, hsa-miR-558, hsa-miR-1910-3p, hsa-miR-124-3p, hsa-miR-6511a-5p, hsa-miR-377-5p, hsa-miR-3664-3p, hsa-miR-7162-3p, hsa-miR-3612, hsa-miR-3910, hsa-miR-4257, hsa-miR-4487, hsa-miR-6516-5p, hsa-miR-1247-3p, hsa-miR-4768-3p,
hsa-miR-1227-3p, hsa-miR-4722-5p, hsa-miR-510-5p, hsa-miR-655-5p, hsa-miR-650, hsa-miR-455-3p, hsa-miR-7160-5p, hsa-miR-1827
